GO term: negative regulation of cytokine production
Species: Xenopus laevis
Database: Gene Ontology annotations
Description: Any process that stops, prevents, or reduces the rate of production of a cytokine.
Identifier: GO:0001818
Synonyms: down regulation of cytokine biosynthetic process; down regulation of cytokine production; down-regulation of cytokine biosynthetic process; down-regulation of cytokine production; downregulation of cytokine biosynthetic process; downregulation of cytokine production
Parent terms: is a regulation of cytokine production; is a negative regulation of gene expression; is a negative regulation of multicellular organismal process
Regulates: negatively regulates cytokine production
Child terms with annotated genes: negative regulation of type I interferon production (3); negative regulation of interleukin-1 production (3); negative regulation of interleukin-2 production (1); negative regulation of tumor necrosis factor superfamily cytokine production (2); negative regulation of vascular endothelial growth factor production (2)
Aspect: biological process
Evidence codes: IEA electronic annotation; ISS sequence or structural similarity

Genes annotated directly (5):
- ppp1r11.L (protein phosphatase 1 regulatory inhibitor subunit 11 L homeolog): acts upstream of or within, ISS
- lgr4.S (leucine-rich repeat containing G protein-coupled receptor 4 S homeolog): acts upstream of or within, ISS
- axl.L (AXL receptor tyrosine kinase L homeolog): acts upstream of or within, IEA
- axl.S (AXL receptor tyrosine kinase S homeolog): acts upstream of or within, IEA
- n4bp1.L (nedd4 binding protein 1 L homeolog): acts upstream of or within, ISS

Further genes annotated to more specific terms (11):
- cptp.L (ceramide-1-phosphate transfer protein L homeolog)
- ctps1.L (CTP synthase 1 L homeolog)
- ctps1.S (CTP synthase 1 S homeolog)
- fxr1.L (FMR1 autosomal homolog 1 L homeolog)
- fxr1.S (FMR1 autosomal homolog 1 S homeolog)
- gltpd2.L (glycolipid transfer protein domain containing 2 L homeolog)
- gltpd2.S (glycolipid transfer protein domain containing 2 S homeolog)
- gpatch3.L (G-patch domain containing 3 L homeolog)
- sars1.L (seryl-tRNA synthetase 1 L homeolog)
- sars1.S (seryl-tRNA synthetase 1 S homeolog)
- vsig4.L (V-set and immunoglobulin domain containing 4 L homeolog)
